Organism: Homo sapiens
Source: Rat Genome Database disease ontology annotations
Evidence codes: EXP inferred from experiment; IAGP association of genotype and phenotype

Genes annotated directly (3):
- NPHS2 (NPHS2 stomatin family member, podocin): IAGP from ClinVar PMID:11805166; IAGP from ClinVar PMID:14978175; IAGP from ClinVar PMID:15954915; 1 more
- NPHS1 (NPHS1 adhesion molecule, nephrin): EXP from CTD PMID:10792613; IAGP from ClinVar; IAGP from ClinVar PMID:11317351; 8 more
- LAMB2 (laminin subunit beta 2): IAGP from ClinVar PMID:25741868

Further genes annotated to more specific terms (43):
- ALG1 (ALG1 chitobiosyldiphosphodolichol beta-mannosyltransferase)
- SGPL1 (sphingosine-1-phosphate lyase 1)
- PTPRO (protein tyrosine phosphatase receptor type O)
- DAAM2 (dishevelled associated activator of morphogenesis 2)
- APOL1 (apolipoprotein L1)
- AVIL (advillin)
- APOE (apolipoprotein E)
- BMP7 (bone morphogenetic protein 7)
- NUP107 (nucleoporin 107)
- DGKE (diacylglycerol kinase epsilon)
- PPP2R5D (protein phosphatase 2 regulatory subunit B'delta)
- FAT1 (FAT atypical cadherin 1)
- NR3C1 (nuclear receptor subfamily 3 group C member 1)
- TBC1D8B (TBC1 domain family member 8B)
- PLCE1 (phospholipase C epsilon 1)
- NOS1AP (nitric oxide synthase 1 adaptor protein)
- COL4A4 (collagen type IV alpha 4 chain)
- NUP93 (nucleoporin 93)
- WT1 (WT1 transcription factor)
- REN (renin)
- ARHGDIA (Rho GDP dissociation inhibitor alpha)
- PKD1 (polycystin 1, transient receptor potential channel interacting)
- ANXA5 (annexin A5)
- COQ8B (coenzyme Q8B)
- KIRREL1 (kirre like nephrin family adhesion molecule 1)
- XPO5 (exportin 5)
- NUP205 (nucleoporin 205)
- NUP160 (nucleoporin 160)
- SPINK1 (serine peptidase inhibitor Kazal type 1)
- EMP2 (epithelial membrane protein 2)
- SMARCAL1 (SNF2 related chromatin remodeling annealing helicase 1)
- KANK2 (KN motif and ankyrin repeat domains 2)
- MAGI2 (membrane associated guanylate kinase, WW and PDZ domain containing 2)
- COL4A5 (collagen type IV alpha 5 chain)
- LAMA5 (laminin subunit alpha 5)
- TRPC6 (transient receptor potential cation channel subfamily C member 6)
- CRB2 (crumbs cell polarity complex component 2)
- MMP1 (matrix metallopeptidase 1)
- NUP133 (nucleoporin 133)
- NUP85 (nucleoporin 85)
- TTC21B (tetratricopeptide repeat domain 21B)
- PLA2G7 (phospholipase A2 group VII)
- CCL11 (C-C motif chemokine ligand 11)

Disease: familial nephrotic syndrome
A nephrotic syndrome that has material basis in genetic mutations.
Identifier: DOID:2590
Synonyms: CNF; congenital nephrosis; congenital nephrotic syndrome; genetic nephrotic syndrome; hereditary nephrotic syndrome; hereditary nephrotic syndromes
Parent terms: is a monogenic disease; is a nephrotic syndrome
Child terms with annotated genes: nephrotic syndrome type 26 (1); nephrotic syndrome type 24 (1); nephrotic syndrome type 20 (1); RENI syndrome (1); nephrotic syndrome type 15 (1); nephrotic syndrome type 16 (1); nephrotic syndrome type 2 (22); nephrotic syndrome type 13 (1); nephrotic syndrome type 3 (1); nephrotic syndrome type 4 (1); nephrotic syndrome type 6 (1); nephrotic syndrome type 11 (1); nephrotic syndrome type 10 (1); nephrotic syndrome type 12 (2); nephrotic syndrome type 7 (1); nephrotic syndrome type 8 (1); nephrotic syndrome type 1 (10); nephrotic syndrome type 9 (1); nephrotic syndrome type 17 (1); nephrotic syndrome type 18 (1); nephrotic syndrome type 19 (1); nephrotic syndrome type 23 (1); nephrotic syndrome type 21 (1); nephrotic syndrome type 22 (1); Congenital Nephrotic Syndrome with or without Ocular Abnormalities (3)
